# negative regulation of embryonic pattern specification

Organism: Gallus gallus
Source: Gene Ontology annotations
Aspect: biological process
Evidence codes: IMP mutant phenotype

Any process that stops, prevents or reduces the frequency, rate or extent of embryonic pattern specification.

Genes annotated directly (1):
- FST (follistatin): involved in, IMP PMID:16872597

Identifier: GO:1902876
Synonyms: down regulation of embryonic pattern specification; down-regulation of embryonic pattern specification; downregulation of embryonic pattern specification
Parent terms: is a negative regulation of multicellular organismal process; is a regulation of embryonic pattern specification
Regulates: negatively regulates embryonic pattern specification
